# peripheral hypomyelination

Organism: Homo sapiens
Source: Harmonizome dataset HPO Gene-Disease Associations
Set type: phenotype
Association: gene-phenotype associations by mapping disease genes to disease phenotypes
Measurement: association by data aggregation

Reduced amount of myelin in the nervous system resulting from defective myelinogenesis in the peripheral nervous system. (Human Phenotype Ontology, HP_0007182)

Genes (8):
HK1 GDAP1 FIG4 SOX10 CTDP1 EGR2 KCNJ10 MPZ

Link: http://compbio.charite.de/hpoweb/showterm?id=HP:0007182
